# response to redox state

Organism: Bos taurus
Source: Gene Ontology annotations
Aspect: biological process
Evidence codes: IEA electronic annotation; ISA sequence alignment

Any process that results in a change in state or activity of a cell or an organism (in terms of movement, secretion, enzyme production, gene expression, etc.) as a result of a stimulus indicating redox state. Redox state refers to the balance of oxidized versus reduced forms of electron donors and acceptors in an organelle, cell or organ; plastoquinone, glutathione (GSH/GSSG), and nicotinamide nucleotides (NAD+/NADH and NADP+/NADPH) are among the most important.

Genes annotated directly (1):
- FKBP1B (FKBP prolyl isomerase 1B): involved in, ISA PMID:12508222

Genes annotated directly: involved in, IEA (5):
ADH5 BMAL1 CLOCK NPAS2 RYR2

Identifier: GO:0051775
Synonyms: redox signal response
Parent terms: is a response to stimulus
